inner dynein arm
Xenopus tropicalis, Gene Ontology annotations

Inner arm structure present on the outer doublet microtubules of ciliary and flagellar axonemes. The structure of inner dynein arms is complex and may vary within the axoneme. Inner dynein arms are heteromeric, comprising 8 different heavy chains and various subunits. Inner and outer dynein arms have different functions in the generation of microtubule-based motility.

Identifier: GO:0036156
Synonyms: inner dynein arm complex
Parent terms: is a axonemal dynein complex
Aspect: cellular component
Evidence codes: IBA biological aspect of ancestor

Genes annotated directly (1):
- dnai3 (dynein axonemal intermediate chain 3): part of, IBA
